Relations of Homo sapiens KLHL12 in MSigDB transcription factor motif sets, through Pathway Commons

KLHL12 has its expression controlled by CREB1; E4F1.